Compound: TAN-67
Species: Homo sapiens
Database: Probes & Drugs

Targets (7):
- OPRK1 (opioid receptor kappa 1): biochemical pActivity 5.26
- OPRD1 (opioid receptor delta 1): agonist; biochemical pActivity 6.34; cellular pActivity 9.0
- MAPT (microtubule associated protein tau): biochemical pActivity 4.6
- MRGPRX2 (MAS related GPR family member X2): agonist; biochemical pActivity 5.74; cellular pActivity 6.46
- OPRM1 (opioid receptor mu 1): biochemical pActivity 5.74
- KMT2A (lysine methyltransferase 2A): biochemical pActivity 5.2
- MEN1 (menin 1): biochemical pActivity 5.2
